choroid plexus (part 4 of 5)
Mus musculus, Alliance of Genome Resources curated wild-type expression

Identifier: EMAPA:32741
Parent terms: part of brain; part of brain ventricle and choroid plexus
Child terms with annotated genes: lateral ventricle choroid plexus (326); 3rd ventricle choroid plexus (15); 4th ventricle choroid plexus (333); choroid plexus epithelium (29); choroid plexus stroma (11)
Aspect: anatomical structure

Genes expressed here, continued:
- Grin2b: (TS28, RNA in situ) PMID:16602821
- Prodh: (TS28, RNA in situ) PMID:16602821
- Ppp6r2: (TS28, RNA in situ) PMID:16602821
- Plk2: (TS22, RNA in situ) PMID:14681479
- Fgf11: (TS28, RNA in situ) PMID:16602821
- Ackr4: (TS28, RNA in situ) PMID:16602821
- Cd200: (TS28, RNA in situ) PMID:16602821
- Aph1a: (TS28, RNA in situ) PMID:16602821
- Cnot1: (TS28, RNA in situ) PMID:16602821; (TS22, RNA in situ) PMID:14681479
- Aldh2: (TS22, RNA in situ) PMID:14681479
- Nfkb1: (TS22, RNA in situ) PMID:14681479
- Cdk1: (TS22, RNA in situ) PMID:14681479
- Aff4: (TS22, RNA in situ) PMID:14681479
- Itga3 (integrin alpha 3): (TS22, RNA in situ) PMID:14681479; (TS22, RNA in situ) PMID:34321999; 1 more
- Cyp26a1: (TS22, RNA in situ) PMID:14681479
- Nrp2: (TS28, RNA in situ) PMID:16602821
- Gmps: (TS22, RNA in situ) PMID:14681479
- Cnnm2: (TS28, RNA in situ) PMID:16602821
- Map2k2: (TS22, RNA in situ) PMID:14681479
- Actc1: (TS28, RNA in situ) PMID:16602821; (TS22, RNA in situ) PMID:14681479
- Kif17: (TS28, RNA in situ) PMID:16602821
- Pak6 (p21 (RAC1) activated kinase 6): (TS28, RNA in situ) PMID:16602821
- Drc4: (TS27, immunohistochemistry) PMID:29317443
- Ackr1: (TS28, RNA in situ) PMID:16602821
- Rnf11 (ring finger protein 11): (TS22, RNA in situ) PMID:14681479
- Dapk1: (TS28, RNA in situ) PMID:16602821
- Birc5: (TS22, RNA in situ) PMID:14681479
- Ccr8: (TS28, RNA in situ) PMID:16602821
- Col20a1: (TS28, RNA in situ) PMID:16602821
- Tcf7l2: (TS22, RNA in situ) PMID:14681479; (TS22, RNA in situ) PMID:17953485
- Evx2: (TS28, RNA in situ) PMID:16602821
- Bnip3l: (TS28, RNA in situ) PMID:16602821; (TS22, RNA in situ) PMID:14681479
- Pdxdc1: (TS28, RNA in situ) PMID:16602821
- Fstl1: (TS20, RNA in situ) PMID:17129766
- Wif1: (TS22, RNA in situ) PMID:14681479
- Gas1: (TS28, RNA in situ) PMID:16602821; (TS22, RNA in situ) PMID:14681479
- Sparc: (TS27, immunohistochemistry) PMID:18366138; (TS21, immunohistochemistry) PMID:18366138
- Drd5: (TS28, RNA in situ) PMID:16602821
- Gsc2 (goosecoid homebox 2): (TS28, RNA in situ) PMID:16602821
- Negr1: (TS22, RNA in situ) PMID:14681479
- Pla2g4a: (TS22, RNA in situ) PMID:14681479
- Pde6d: (TS22, RNA in situ) PMID:14681479
- Parva: (TS22, RNA in situ) PMID:34321999; (TS22, RNA in situ) PMID:14681479
- Bub1b: (TS22, RNA in situ) PMID:14681479
- Cbln3: (TS28, RNA in situ) PMID:16602821
- Pcdh12: (TS28, RNA in situ) PMID:16602821
- Xpo4: (TS28, RNA in situ) PMID:16602821
- Cfap69: (TS23, RNA in situ) PMID:21267068
- Slc4a5 (solute carrier family 4, sodium bicarbonate cotransporter, member 5): (TS23, RNA in situ) PMID:21267068; (TS22, RNA in situ) PMID:14681479
- Lrrk1 (leucine-rich repeat kinase 1): (TS23, RNA in situ) PMID:23675505
- Vcam1: (TS28, RNA in situ) PMID:16602821; (TS23, RNA in situ) PMID:8522070
- Ddx5: (TS22, RNA in situ) PMID:14681479
- Scaf4: (TS22, RNA in situ) PMID:12466854
- Fgfr3: (TS28, RNA in situ) PMID:16602821
- Chkb: (TS22, RNA in situ) PMID:14681479
- Cox4i2: (TS22, RNA in situ) PMID:14681479
- Pln: (TS22, RNA in situ) PMID:14681479
- Gsta4 (glutathione S-transferase, alpha 4): (TS23, RNA in situ) PMID:21267068; (TS22, RNA in situ) PMID:34321999; 1 more
- Nr2f6: (TS28, RNA in situ) PMID:16602821; (TS22, RNA in situ) PMID:14681479
- Cdk5: (TS28, RNA in situ) PMID:16602821; (TS22, RNA in situ) PMID:14681479
- Gcm2 (glial cells missing homolog 2): (TS28, RNA in situ) PMID:16602821
- Psen1: (TS28, RNA in situ) PMID:16602821
- Ugdh: (TS22, RNA in situ) PMID:14681479
- Cpe: (TS22, RNA in situ) PMID:14681479; (TS28, RNA in situ) PMID:16602821
- Crk: (TS28, RNA in situ) PMID:16602821
- Cfap298: (TS22, RNA in situ) PMID:12466854
- Dusp18: (TS28, RNA in situ) PMID:16602821; (TS22, RNA in situ) PMID:34321999
- Sin3a: (TS28, RNA in situ) PMID:16602821
- Eomes: (TS28, RNA in situ) PMID:16602821
- Acvr1: (TS28, RNA in situ) PMID:16602821
- Dock3: (TS28, RNA in situ) PMID:16602821
- Tgfb2: (TS28, RNA in situ) PMID:16602821
- Ttc3: (TS22, RNA in situ) PMID:14681479
- Acly: (TS22, RNA in situ) PMID:14681479
- Ndufa13: (TS22, RNA in situ) PMID:14681479; (TS28, RNA in situ) PMID:16602821
- Zbtb18: (TS28, RNA in situ) PMID:16602821; (TS22, RNA in situ) PMID:14681479
- Kdr (kinase insert domain protein receptor): (TS21, knock-in reporter) PMID:10433823; (TS23, RNA in situ) PMID:7647376; 1 more
- Abhd4: (TS28, RNA in situ) PMID:16602821
- Dusp6: (TS28, RNA in situ) PMID:16602821
- Kdm1b: (TS22, RNA in situ) PMID:14681479
- Neurl1a (neuralized E3 ubiquitin protein ligase 1A): (TS20, RNA in situ) PMID:11997106
- Evx1: (TS28, RNA in situ) PMID:16602821
- Trhr: (TS22, RNA in situ) PMID:14681479
- Sema6d: (TS21, RNA in situ) PMID:12110693; (TS28, RNA in situ) PMID:16602821
- Fgf12: (TS22, RNA in situ) PMID:14681479
- Gpx7: (TS22, RNA in situ) PMID:14681479
- Septin7: (TS22, RNA in situ) PMID:14681479
- Eif2b4: (TS28, RNA in situ) PMID:16602821
- Dlg1: (TS22, knock-in reporter) PMID:11238884; (TS28, RNA in situ) PMID:16602821
- Fem1b: (TS28, RNA in situ) PMID:16602821
- Cdh1: (TS24, immunohistochemistry) PMID:28746879; (TS28, immunohistochemistry) PMID:28746879; 2 more
- Hspg2: (TS21, immunohistochemistry) PMID:9337134
- Crls1: (TS22, RNA in situ) PMID:14681479
- Eps15: (TS22, immunohistochemistry) PMID:10906484; (TS20, immunohistochemistry) PMID:10906484
- Thnsl1: (TS28, RNA in situ) PMID:16602821
- Nr5a1: (TS22, RNA in situ) PMID:14681479
- Ak3: (TS22, RNA in situ) PMID:14681479
- Ctf1: (TS23, immunohistochemistry) PMID:8625793
- Cryaa: (TS22, RNA in situ) PMID:12466854
- Mtdh: (TS24, immunohistochemistry) PMID:20736086; (TS20, immunohistochemistry) PMID:20736086; 2 more
- Rnpepl1: (TS28, RNA in situ) PMID:16602821
- Ephb3: (TS28, RNA in situ) PMID:16602821
- Got1: (TS22, RNA in situ) PMID:14681479
- Dpysl2: (TS28, RNA in situ) PMID:16602821
- Mbd4: (TS28, RNA in situ) PMID:16602821
- Gmds (GDP-mannose 4, 6-dehydratase): (TS22, RNA in situ) PMID:14681479
- Dusp9: (TS22, RNA in situ) PMID:14681479
- B4galt1 (UDP-Gal:betaGlcNAc beta 1,4- galactosyltransferase, polypeptide 1): (TS22, RNA in situ) PMID:14681479
- Resp18: (TS28, RNA in situ) PMID:16602821
- Lepr: (TS22, RNA in situ) PMID:10711499; (TS26, RNA in situ) PMID:10711499; 2 more
- Slc29a1: (TS28, RNA in situ) PMID:16602821
- Srrm1: (TS28, RNA in situ) PMID:16602821
- Farsa: (TS22, RNA in situ) PMID:14681479
- Serpina5: (TS22, RNA in situ) PMID:20229239
- Grm1: (TS28, RNA in situ) PMID:16602821
- Prkci: (TS20, RNA in situ) PMID:16931174; (TS22, RNA in situ) PMID:16931174; 1 more
- Ptprd: (TS22, RNA in situ) PMID:14681479
- Klk8: (TS20, RNA in situ) PMID:9487112; (TS28, RNA in situ) PMID:16602821
- Gemin2: (TS28, RNA in situ) PMID:16602821
- Cp (ceruloplasmin): (TS28, RNA in situ) PMID:16602821
- Fam222b: (TS28, RNA in situ) PMID:16602821
- Ripply3: (TS22, RNA in situ) PMID:12466854
- Nck2: (TS28, RNA in situ) PMID:16602821
- Drd1: (TS28, RNA in situ) PMID:16602821; (TS22, RNA in situ) PMID:14681479
- Ntn4: (TS28, RNA in situ) PMID:16602821
- Lzts3: (TS28, RNA in situ) PMID:16602821
- Zfp24: (TS21, RNA in situ) PMID:18096443; (TS27, RNA in situ) PMID:18096443; 3 more
- Smad9: (TS22, knock-in reporter) PMID:16765933; (TS24, knock-in reporter) PMID:16765933
- Mecp2: (TS22, RNA in situ) PMID:14681479; (TS28, RNA in situ) PMID:16602821
- Prkcb: (TS28, RNA in situ) PMID:16602821
- Atp6v0c: (TS28, RNA in situ) PMID:16602821; (TS22, RNA in situ) PMID:14681479
- Sp5: (TS21, RNA in situ) PMID:17509151
- Slc13a4: (TS23, RNA in situ) PMID:21267068
- Ndufs5: (TS22, RNA in situ) PMID:14681479
- Frzb: (TS22, RNA in situ) PMID:14681479
- Cst3: (TS28, RNA in situ) PMID:16602821
- Atr: (TS28, RNA in situ) PMID:16602821
- Ppp6c: (TS28, RNA in situ) PMID:16602821
- Sned1: (TS21, knock-in reporter) PMID:33012048; (TS22, RNA in situ) PMID:15162516
- Sfrp2: (TS22, RNA in situ) PMID:14681479
- Dmtn: (TS28, RNA in situ) PMID:16602821
- Cacng6: (TS28, RNA in situ) PMID:16602821
- Hspb7: (TS22, RNA in situ) PMID:14681479
- Ppm1f: (TS28, knock-in reporter)
- Erc2: (TS28, RNA in situ) PMID:16602821
- Ncoa6: (TS28, RNA in situ) PMID:16602821
- Trp53bp2: (TS22, RNA in situ) PMID:14681479
- Runx2: (TS22, RNA in situ) PMID:14681479
- Rapsn: (TS28, RNA in situ) PMID:16602821
- Foxb2: (TS22, RNA in situ) PMID:14681479
- Klc1: (TS28, RNA in situ) PMID:16602821
- Shroom2: (TS23, immunohistochemistry) PMID:17666436
- Cimap3: (TS23, RNA in situ) PMID:21267068
- Ntrk1: (TS28, RNA in situ) PMID:16602821
- Ddost: (TS22, RNA in situ) PMID:14681479
- Cbln2: (TS28, RNA in situ) PMID:16602821
- Sema7a: (TS28, RNA in situ) PMID:16602821; (TS22, RNA in situ) PMID:14681479
- Gad1: (TS22, immunohistochemistry) PMID:23437266; (TS21, immunohistochemistry) PMID:23437266; 1 more
- Nod1: (TS23, RNA in situ) PMID:10329646
- Aff2: (TS28, RNA in situ) PMID:16602821
- Gabrb2: (TS22, RNA in situ) PMID:17953485; (TS22, RNA in situ) PMID:14681479
- Hif1a: (TS28, RNA in situ) PMID:16602821
- Mcm7: (TS22, RNA in situ) PMID:14681479
- Septin5: (TS22, RNA in situ) PMID:14681479
- Drd4: (TS28, RNA in situ) PMID:16602821
- Ywhag: (TS22, RNA in situ) PMID:14681479
- Fgf7 (fibroblast growth factor 7): (TS24, RNA in situ) PMID:7655084; (TS22, RNA in situ) PMID:7655084
- Grm5: (TS28, RNA in situ) PMID:16602821
- Setbp1 (SET binding protein 1): (TS28, RNA in situ) PMID:16602821
- Pla2g12a: (TS22, RNA in situ) PMID:14681479
- Polr1e: (TS22, RNA in situ) PMID:14681479
- Rsph1: (TS22, RNA in situ) PMID:14681479; (TS22, RNA in situ) PMID:12466854; 1 more
- Thrsp: (TS22, RNA in situ) PMID:14681479; (TS28, RNA in situ) PMID:16602821
- Acad11 (acyl-Coenzyme A dehydrogenase family, member 11): (TS28, RNA in situ) PMID:16602821
- Tlr2: (TS28, RNA in situ) PMID:16602821; (TS23, immunohistochemistry) PMID:20456021
- Igfbp3: (TS27, RNA in situ) PMID:14651920
- Ccl4: (TS28, RNA in situ) PMID:16602821
- Npr2: (TS22, RNA in situ) PMID:14681479
- Dcn: (TS22, RNA in situ) PMID:14681479; (TS28, RNA in situ) PMID:16602821
- Dlst: (TS22, RNA in situ) PMID:14681479
- Ifnar1: (TS22, RNA in situ) PMID:12466854; (TS28, RNA in situ) PMID:16602821
- Ccdc80: (TS24, immunohistochemistry) PMID:18757743
- A330009N23Rik: (TS28, RNA in situ) PMID:16602821
- Or8b39: (TS28, RNA in situ) PMID:16602821
- Ccn3: (TS28, RNA in situ) PMID:16602821
- Ifngr2: (TS22, RNA in situ) PMID:14681479; (TS22, RNA in situ) PMID:12466854
- Gstt1: (TS22, RNA in situ) PMID:14681479
- Dock2: (TS28, RNA in situ) PMID:16602821
- Apoc2: (TS28, RNA in situ) PMID:16602821
- Sirt7: (TS28, RNA in situ) PMID:16602821
- Foxm1 (forkhead box M1): (TS28, RNA in situ) PMID:16602821
- Eef1b2: (TS28, RNA in situ) PMID:16602821
- Brap: (TS28, RNA in situ) PMID:16602821
- Fgfbp1: (TS22, RNA in situ) PMID:34321999; (TS24, immunohistochemistry) PMID:11819092
- Aqp1: (TS22, RNA in situ) PMID:34321999; (TS26, immunohistochemistry) PMID:25810521
- Me3: (TS22, RNA in situ) PMID:14681479
- Atg5: (TS28, RNA in situ) PMID:16602821
- Adhfe1: (TS22, RNA in situ) PMID:14681479
- Cyld: (TS22, RNA in situ) PMID:34321999
- Vdr: (TS22, RNA in situ) PMID:14681479
- Cdc42ep1: (TS28, RNA in situ) PMID:16602821
- Atp6v1a: (TS22, RNA in situ) PMID:14681479
- Dusp2: (TS28, RNA in situ) PMID:16602821
- Pola2: (TS22, RNA in situ) PMID:14681479
- S100a10: (TS28, RNA in situ) PMID:16602821; (TS22, RNA in situ) PMID:14681479
- Ppp2r2d: (TS28, RNA in situ) PMID:16602821
- Or1e21: (TS28, RNA in situ) PMID:16602821
- Asb5: (TS28, RNA in situ) PMID:16602821
- Mrpl58: (TS28, RNA in situ) PMID:16602821
- Lrp5: (TS22, RNA in situ) PMID:14681479
- Dtx4: (TS28, RNA in situ) PMID:16602821
- Chrna6: (TS28, RNA in situ) PMID:16602821
- Rnaset2a: (TS22, RNA in situ) PMID:17626619; (TS22, RNA in situ) PMID:14681479
- Ccr6: (TS28, RNA in situ) PMID:16602821
- Alx4: (TS22, RNA in situ) PMID:14681479
- Elmo1: (TS28, RNA in situ) PMID:16602821
- Kif5a: (TS28, RNA in situ) PMID:16602821
- Mgst1: (TS22, RNA in situ) PMID:14681479
- Slc38a3: (TS23, RNA in situ) PMID:21267068
- Slc13a3: (TS28, RNA in situ) PMID:16602821
- Cbx5: (TS28, RNA in situ) PMID:16602821
- Spint2: (TS22, RNA in situ) PMID:34321999
- Atg12: (TS28, RNA in situ) PMID:16602821
- Atp5f1c: (TS22, RNA in situ) PMID:14681479
- Hgsnat: (TS28, RNA in situ) PMID:16602821
- Gli3: (TS21, RNA in situ) PMID:1289066; (TS28, RNA in situ) PMID:16602821
- Zfp322a: (TS28, RNA in situ) PMID:16602821
- Nfe2l2: (TS22, RNA in situ) PMID:14681479
- Plagl1 (pleiomorphic adenoma gene-like 1): (TS21, RNA in situ) PMID:14745959; (TS26, RNA in situ) PMID:11578877; 4 more
- Eya1: (TS20, RNA in situ) PMID:9006082
- Lpar3: (TS28, RNA in situ) PMID:16602821
- Mir449a: (TS24, RNA in situ) PMID:30578296; (TS22, RNA in situ) PMID:30578296; 1 more
- Npepps: (TS22, RNA in situ) PMID:14681479
- Kitl: (TS22, RNA in situ) PMID:14681479
- Bmp2: (TS28, RNA in situ) PMID:16602821
- Acadm: (TS22, RNA in situ) PMID:14681479; (TS22, RNA in situ) PMID:34321999; 1 more
- Mkln1: (TS22, RNA in situ) PMID:17049906
- Ctsh: (TS20, immunohistochemistry) PMID:17500053
- Epyc: (TS28, RNA in situ) PMID:16602821
- Ugt1a6b: (TS22, RNA in situ) PMID:14681479
- Carns1: (TS22, RNA in situ) PMID:14681479
- Psen2 (presenilin 2): (TS28, RNA in situ) PMID:16602821
- Pla2g4c: (TS28, RNA in situ) PMID:16602821
- Spi1: (TS22, RNA in situ) PMID:14681479
- Stil: (TS22, RNA in situ) PMID:14681479
- Boc: (TS28, RNA in situ) PMID:16602821
- Cadps2 (Ca2+-dependent activator protein for secretion 2): (TS28, immunohistochemistry) PMID:16506193
- Pygb: (TS28, RNA in situ) PMID:16602821; (TS22, RNA in situ) PMID:14681479
- Slc23a2: (TS28, RNA in situ) PMID:16602821; (TS23, immunohistochemistry) PMID:27596508; 2 more
- Washc3: (TS28, RNA in situ) PMID:16602821
- Asb4: (TS22, RNA in situ) PMID:14681479
- Adra2a (adrenergic receptor, alpha 2a): (TS28, RNA in situ) PMID:16602821
- A330076H08Rik: (TS28, RNA in situ) PMID:16602821
- Sfn: (TS22, RNA in situ) PMID:14681479
- Calu: (TS28, RNA in situ) PMID:16602821
- Rptor: (TS28, RNA in situ) PMID:16602821
- Vps72 (vacuolar protein sorting 72): (TS28, RNA in situ) PMID:16602821
- Cdc14a: (TS22, RNA in situ) PMID:14681479
- Dynlrb2: (TS22, RNA in situ) PMID:34321999; (TS23, RNA in situ) PMID:21267068
- Gabrr2: (TS28, RNA in situ) PMID:16602821
- Srebf1: (TS22, RNA in situ) PMID:14681479
- Memo1: (TS23, knock-in reporter) PMID:26746790; (TS22, RNA in situ) PMID:14681479; 1 more
- Slc7a4: (TS22, RNA in situ) PMID:14681479; (TS23, RNA in situ) PMID:21267068
- Mlst8: (TS28, RNA in situ) PMID:16602821
- Adh7: (TS21, RNA in situ) PMID:16047160; (TS28, RNA in situ) PMID:16047160
- BC005537 (cDNA sequence BC005537): (TS28, RNA in situ) PMID:16602821
- Cfap52: (TS23, RNA in situ) PMID:21267068
- D630045J12Rik: (TS28, RNA in situ) PMID:16602821
- Sim1: (TS28, RNA in situ) PMID:16602821
- P2rx4: (TS28, RNA in situ) PMID:16602821
- Igfbpl1: (TS22, RNA in situ) PMID:17953485; (TS22, RNA in situ) PMID:14681479
- P4hb: (TS22, RNA in situ) PMID:14681479
- Itm2c: (TS28, RNA in situ) PMID:16602821
- Cdipt: (TS22, RNA in situ) PMID:14681479
- Wnt8b: (TS20, RNA in situ) PMID:10625551
- Wnt5b: (TS28, RNA in situ) PMID:16602821
- Ppt1: (TS22, RNA in situ) PMID:14681479
- Slc6a20b: (TS23, RNA in situ) PMID:21267068
- Nisch: (TS28, RNA in situ) PMID:16602821
- Rims4: (TS28, RNA in situ) PMID:16602821
- Chia1: (TS22, RNA in situ) PMID:14681479
- Igf2r: (TS22, RNA in situ) PMID:34321999; (TS25, knock-in reporter) PMID:9076684; 2 more
- Ppat: (TS22, RNA in situ) PMID:14681479
- Xpo1: (TS22, RNA in situ) PMID:14681479
- Trim2 (tripartite motif-containing 2): (TS28, RNA in situ) PMID:16602821
- Robo2: (TS28, RNA in situ) PMID:16602821
- Dock10 (dedicator of cytokinesis 10): (TS28, RNA in situ) PMID:16602821
- Avpr1b: (TS28, RNA in situ) PMID:16602821
- Sema4a: (TS28, RNA in situ) PMID:16602821
- Ube2k: (TS22, RNA in situ) PMID:14681479
- Hsd17b4: (TS22, RNA in situ) PMID:14681479
- Cux1 (cut-like homeobox 1): (TS28, RNA in situ) PMID:16602821
- Rbm39: (TS28, RNA in situ) PMID:16602821
- Spred2: (TS20, knock-in reporter) PMID:20882678
- Col18a1 (collagen, type XVIII, alpha 1): (TS22, RNA in situ) PMID:14681479
- Fam131a: (TS28, RNA in situ) PMID:16602821
- Kcnh5: (TS28, RNA in situ) PMID:16602821
- Lifr: (TS22, immunohistochemistry) PMID:17179859
- Pde1a: (TS22, RNA in situ) PMID:14681479
- Foxo1: (TS28, RNA in situ) PMID:16602821
- Fzd4: (TS22, RNA in situ) PMID:34321999; (TS22, RNA in situ) PMID:14681479
- Frem1: (TS21, immunohistochemistry) PMID:17251066
- Lamc3: (TS28, RNA in situ) PMID:16602821
- Adipor2: (TS28, knock-in reporter)
- Rgs9: (TS28, RNA in situ) PMID:16602821
- Lef1: (TS22, RNA in situ) PMID:14681479; (TS22, RNA in situ) PMID:8223271
- Ncdn (neurochondrin): (TS20, knock-in reporter) PMID:14559245
- Enpp5: (TS28, RNA in situ) PMID:16602821
- Crebzf: (TS28, RNA in situ) PMID:16602821
- Thap6: (TS28, RNA in situ) PMID:16602821
- Map3k2: (TS28, RNA in situ) PMID:16602821; (TS22, RNA in situ) PMID:14681479
- Adra1b: (TS28, RNA in situ) PMID:16602821
- Adamts5: (TS28, knock-in reporter); (TS22, RNA in situ) PMID:14681479; 1 more
- Capg (capping actin protein, gelsolin like): (TS28, RNA in situ) PMID:16602821
- Ccr9 (C-C motif chemokine receptor 9): (TS28, RNA in situ) PMID:16602821
- Abcb1b: (TS28, RNA in situ) PMID:16602821
- Ptch2: (TS28, RNA in situ) PMID:16602821
- Steap1: (TS28, RNA in situ) PMID:16602821
- Gch1: (TS22, RNA in situ) PMID:14681479
- Id1: (TS22, RNA in situ) PMID:8989524; (TS22, RNA in situ) PMID:7637581; 3 more
- Jarid2 (jumonji and AT-rich interaction domain containing 2): (TS22, RNA in situ) PMID:14681479
- Pip4k2a: (TS22, RNA in situ) PMID:14681479
- C330002G04Rik: (TS22, RNA in situ) PMID:17540781
- Kifc5b: (TS22, RNA in situ) PMID:14681479
- Acvrl1 (activin A receptor, type II-like 1): (TS28, knock-in reporter); (TS28, RNA in situ) PMID:16602821
- Acvr1b: (TS28, RNA in situ) PMID:16602821
- Tomm70a: (TS22, RNA in situ) PMID:14681479
- Ogt (O-linked N-acetylglucosamine (GlcNAc) transferase (UDP-N-acetylglucosamine:polypeptide-N-acetylglucosaminyl transferase)): (TS22, RNA in situ) PMID:14681479
- Nanos1: (TS28, RNA in situ) PMID:16602821
- Epas1: (TS21, RNA in situ) PMID:9545558
- Zfp961: (TS28, RNA in situ) PMID:16602821
- Fap: (TS23, RNA in situ) PMID:21267068
- Pnoc: (TS28, RNA in situ) PMID:16602821
- Itga8: (TS22, RNA in situ) PMID:34321999
- Ap2m1: (TS22, RNA in situ) PMID:14681479
- S1pr2: (TS28, RNA in situ) PMID:16602821
- Ccr4: (TS28, RNA in situ) PMID:16602821
- Pold3: (TS28, RNA in situ) PMID:16602821
- Fbxl5: (TS28, RNA in situ) PMID:16602821
- Rrm1: (TS22, RNA in situ) PMID:14681479
- Cxcl12: (TS22, RNA in situ) PMID:14681479; (TS28, RNA in situ) PMID:16602821
- Gpc3: (TS23, RNA in situ) PMID:21267068
- Rtn2: (TS28, RNA in situ) PMID:16602821
- Ckmt1: (TS22, RNA in situ) PMID:14681479; (TS28, RNA in situ) PMID:16602821
- Atp5mf (ATP synthase membrane subunit f): (TS28, RNA in situ) PMID:16602821
- Cit: (TS28, RNA in situ) PMID:16602821
- Dclk1: (TS28, RNA in situ) PMID:16602821
- Rps6ka2: (TS22, RNA in situ) PMID:14681479
- Calm1: (TS28, RNA in situ) PMID:16602821; (TS22, RNA in situ) PMID:14681479
- Rbp4: (TS28, RNA in situ) PMID:16602821
- Tbx18: (TS22, RNA in situ) PMID:30635555
- Rheb: (TS28, RNA in situ) PMID:16602821
- Mcfd2: (TS28, RNA in situ) PMID:16602821
- Hmgcs2: (TS22, RNA in situ) PMID:14681479
- Sptlc2 (serine palmitoyltransferase, long chain base subunit 2): (TS22, RNA in situ) PMID:14681479
- Fgf9: (TS22, RNA in situ) PMID:14681479
- Ndrg4: (TS28, RNA in situ) PMID:16602821
- Slc2a3: (TS28, RNA in situ) PMID:16602821
- Ube2g2: (TS22, RNA in situ) PMID:14681479
- Pfkl: (TS22, RNA in situ) PMID:14681479
- Hace1: (TS28, RNA in situ) PMID:16602821
- S1pr5: (TS28, RNA in situ) PMID:16602821
- Atp5if1: (TS28, RNA in situ) PMID:16602821
- Whrn: (TS22, RNA in situ) PMID:16434480
- Fbxo38: (TS28, RNA in situ) PMID:16602821
- Foxf1: (TS20, knock-in reporter) PMID:12711542
- Ntm: (TS28, RNA in situ) PMID:16602821
- C130057M05Rik: (TS28, RNA in situ) PMID:16602821
- Vsx2: (TS28, RNA in situ) PMID:16602821
- Prkar2b: (TS28, RNA in situ) PMID:16602821
- Smo (smoothened, frizzled class receptor): (TS28, RNA in situ) PMID:16602821
- Cox8a: (TS22, RNA in situ) PMID:14681479
- 1700012B09Rik: (TS20, knock-in reporter) PMID:28666954
- Hdac5: (TS28, RNA in situ) PMID:16602821
- Lhx3: (TS28, RNA in situ) PMID:16602821; (TS22, RNA in situ) PMID:14681479
- Hes1 (hes family bHLH transcription factor 1): (TS28, RNA in situ) PMID:16602821
- Cdc42ep4: (TS28, RNA in situ) PMID:16602821
- Dusp10: (TS22, RNA in situ) PMID:14681479
- Pfkfb4: (TS28, RNA in situ) PMID:16602821
- Dlk1: (TS22, RNA in situ) PMID:14681479
- Atp9a: (TS28, RNA in situ) PMID:16602821
- Rasgrf1: (TS28, RNA in situ) PMID:16602821
- Eva1c: (TS22, RNA in situ) PMID:12466854
- Pigk: (TS22, RNA in situ) PMID:14681479
- Per1: (TS28, RNA in situ) PMID:16602821
- Ndufb9: (TS22, RNA in situ) PMID:14681479
- Smim14 (small integral membrane protein 14): (TS22, RNA in situ) PMID:34321999
- Jun: (TS22, RNA in situ) PMID:14681479
- Tnc: (TS28, RNA in situ) PMID:16602821; (TS20, immunohistochemistry) PMID:8601035
- Fxn: (TS28, RNA in situ) PMID:9241270
- Grm3: (TS28, RNA in situ) PMID:16602821; (TS22, RNA in situ) PMID:14681479; 1 more
- 1810015C11Rik: (TS28, RNA in situ) PMID:16602821
- Wnt8a: (TS22, RNA in situ) PMID:14681479
- Slc6a15: (TS23, RNA in situ) PMID:21267068; (TS22, RNA in situ) PMID:34321999
- P3h4: (TS22, RNA in situ) PMID:14681479
- Mthfr: (TS28, RNA in situ) PMID:16602821; (TS22, RNA in situ) PMID:14681479
- Hacd3: (TS28, RNA in situ) PMID:16602821
- Cetn2: (TS23, RNA in situ) PMID:21267068
- Elk3: (TS22, RNA in situ) PMID:14681479
- Sik1: (TS22, RNA in situ) PMID:14681479
- Crxos: (TS28, RNA in situ) PMID:16602821
- Cacng3: (TS28, RNA in situ) PMID:16602821
- Hnrnph3: (TS28, RNA in situ) PMID:16602821
- Hacd4 (3-hydroxyacyl-CoA dehydratase 4): (TS28, RNA in situ) PMID:16602821
- Sema6c: (TS21, RNA in situ) PMID:12110693
- Sparcl1 (SPARC-like 1): (TS28, RNA in situ) PMID:16602821
- Htr4 (5 hydroxytryptamine (serotonin) receptor 4): (TS28, knock-in reporter)
- Gpr101: (TS22, RNA in situ) PMID:14681479
- Por: (TS22, RNA in situ) PMID:14681479
- Unc13b: (TS28, RNA in situ) PMID:16602821
- Smad7: (TS20, RNA in situ) PMID:11231077
- Fgf1: (TS28, RNA in situ) PMID:16602821; (TS22, RNA in situ) PMID:14681479
- Dppa3: (TS28, RNA in situ) PMID:16602821
- Sppl3 (signal peptide peptidase 3): (TS28, RNA in situ) PMID:16602821
- Pnrc1: (TS22, RNA in situ) PMID:14681479
- Dip2b: (TS28, RNA in situ) PMID:16602821
- Ext2: (TS28, RNA in situ) PMID:16602821
- Adora2b: (TS28, RNA in situ) PMID:16602821
- Gng7: (TS28, RNA in situ) PMID:16602821
- Gmnc: (TS22, RT-PCR) PMID:26882546; (TS22, RNA in situ) PMID:26882546; 4 more
- Prps2: (TS28, RNA in situ) PMID:16602821
- Nr3c1 (nuclear receptor subfamily 3, group C, member 1): (TS28, RNA in situ) PMID:16602821
- Alms1: (TS28, RNA in situ) PMID:16602821
- Nlgn3: (TS28, RNA in situ) PMID:16602821
- Cxcl13: (TS27, RNA in situ) PMID:29507409; (TS28, RNA in situ) PMID:16602821
- Elmo3: (TS28, RNA in situ) PMID:16602821
- Plk3: (TS28, RNA in situ) PMID:16602821
- Pts: (TS22, RNA in situ) PMID:14681479
- Chchd3: (TS28, RNA in situ) PMID:16602821
- Mc3r: (TS28, RNA in situ) PMID:16602821
- Gpt: (TS22, RNA in situ) PMID:14681479
- Drosha: (TS28, RNA in situ) PMID:16602821
- Dkk4: (TS22, RNA in situ) PMID:14681479
- Gata2: (TS22, RNA in situ) PMID:14681479
- Nts: (TS28, RNA in situ) PMID:16602821
- Ndufb11: (TS28, RNA in situ) PMID:16602821
- Dnajb13: (TS23, RNA in situ) PMID:21267068
- Avp: (TS22, RNA in situ) PMID:14681479; (TS22, RNA in situ) PMID:17953485
- Gria2: (TS28, RNA in situ) PMID:16602821
- Galk1: (TS22, RNA in situ) PMID:14681479
- Reln: (TS28, RNA in situ) PMID:16602821
- Npy2r: (TS28, RNA in situ) PMID:16602821
- Atp6v0e: (TS22, RNA in situ) PMID:14681479
- Atoh1: (TS28, RNA in situ) PMID:16602821
- Ccr5 (C-C motif chemokine receptor 5): (TS28, RNA in situ) PMID:16602821
- Syne2: (TS22, RNA in situ) PMID:14681479
- Tsc1: (TS28, RNA in situ) PMID:16602821
- Suv39h1: (TS28, RNA in situ) PMID:16602821
- Tmem33: (TS28, RNA in situ) PMID:16602821
- Penk: (TS28, RNA in situ) PMID:16602821; (TS22, RNA in situ) PMID:14681479
- Dtd1: (TS22, RNA in situ) PMID:14681479
- Dmtf1: (TS28, RNA in situ) PMID:16602821
- Ctsd: (TS28, RNA in situ) PMID:16602821
- Atp5pb: (TS22, RNA in situ) PMID:14681479
- Rnaset2b: (TS22, RNA in situ) PMID:17626619; (TS22, RNA in situ) PMID:14681479
- Id2: (TS22, RNA in situ) PMID:8989524
- Dag1: (TS21, RNA in situ) PMID:7790379
- Spata2: (TS28, RNA in situ) PMID:16602821
- Nkain4: (TS28, RNA in situ) PMID:16602821; (TS22, RNA in situ) PMID:14681479; 1 more
- Scrn1: (TS28, RNA in situ) PMID:16602821
- Anxa11: (TS22, RNA in situ) PMID:14681479
- Ugt1a7c: (TS22, RNA in situ) PMID:14681479
- Dbt: (TS22, RNA in situ) PMID:14681479
- Dtna: (TS23, immunohistochemistry) PMID:15261837; (TS28, RNA in situ) PMID:16602821; 1 more
- Hhex: (TS28, RNA in situ) PMID:16602821
- Hsd3b6: (TS22, RNA in situ) PMID:14681479
- Bhmt: (TS22, RNA in situ) PMID:14681479
- Igfbp5: (TS28, RNA in situ) PMID:16602821
- Hephl1: (TS25, immunohistochemistry) PMID:20685892; (TS28, immunohistochemistry) PMID:20685892
- Lrfn2: (TS28, RNA in situ) PMID:16602821
- Tmed4: (TS28, RNA in situ) PMID:16602821
- Gstm7: (TS28, RNA in situ) PMID:16602821
- Aldoa: (TS22, RNA in situ) PMID:14681479; (TS22, RNA in situ) PMID:34321999
- Gcat: (TS22, RNA in situ) PMID:14681479
- Pole4: (TS22, RNA in situ) PMID:14681479
- Dhrs3: (TS28, RNA in situ) PMID:16602821
- Ubash3a: (TS22, RNA in situ) PMID:12466854
- Chst2: (TS22, RNA in situ) PMID:14681479
- Xcr1: (TS28, RNA in situ) PMID:16602821
- Thoc2l: (TS28, RNA in situ) PMID:16602821
- Csnk1g1: (TS28, RNA in situ) PMID:16602821
- Insm2: (TS28, RNA in situ) PMID:16602821
- Os9: (TS22, RNA in situ) PMID:14681479
- Itm2b: (TS28, RNA in situ) PMID:16602821
- Dynll1: (TS28, RNA in situ) PMID:16602821
- Cd81: (TS22, RNA in situ) PMID:14681479
- Foxo3: (TS28, RNA in situ) PMID:16602821; (TS22, RNA in situ) PMID:14681479
- Cbfb: (TS22, RNA in situ) PMID:14681479
- Limk2: (TS28, immunohistochemistry) PMID:16399995
- Lhx2: (TS28, RNA in situ) PMID:16602821
- Pde3a: (TS22, RNA in situ) PMID:14681479
- Notch3: (TS22, RNA in situ) PMID:14681479; (TS28, RNA in situ) PMID:16602821
- Etv3: (TS28, RNA in situ) PMID:16602821
- Bptf: (TS28, RNA in situ) PMID:16602821
- Tpi1: (TS22, RNA in situ) PMID:17626619; (TS22, RNA in situ) PMID:14681479
- Add3: (TS22, RNA in situ) PMID:34321999
- Cryz: (TS22, RNA in situ) PMID:34321999
- Pklr (pyruvate kinase liver and red blood cell): (TS22, RNA in situ) PMID:14681479
- Pdxk: (TS22, RNA in situ) PMID:14681479
- Sec23a (SEC23 homolog A, COPII coat complex component): (TS28, RNA in situ) PMID:16602821
- Herc3 (hect domain and RLD 3): (TS28, RNA in situ) PMID:16602821
- Phf3: (TS28, RNA in situ) PMID:16602821
- Ccn2: (TS24, immunohistochemistry) PMID:18481203; (TS22, immunohistochemistry) PMID:10595311; 1 more
- Pgrmc1 (progesterone receptor membrane component 1): (TS22, RNA in situ) PMID:14681479
- Dok1: (TS28, RNA in situ) PMID:16602821
- Ddr1: (TS28, RNA in situ) PMID:16602821
- Slc19a1: (TS22, RNA in situ) PMID:12466854; (TS22, RNA in situ) PMID:14681479
- Fmod: (TS28, RNA in situ) PMID:16602821
- Hk1: (TS22, RNA in situ) PMID:14681479
- Efna1: (TS22, RNA in situ) PMID:14681479; (TS28, RNA in situ) PMID:16602821
